Organism: Homo sapiens
Source: miEAA, miRTarBase mature

microRNAs (8):
- hsa-miR-324-5p
- hsa-miR-877-5p
- hsa-miR-17-5p
- hsa-miR-1260b
- hsa-miR-148a-3p
- hsa-miR-744-5p
- hsa-miR-92a-3p
- hsa-miR-425-5p

microRNA set: SLC25A3
